Organism: Homo sapiens
Source: ChIP-Atlas target genes
Method: ChIP-seq peaks within 1 kb of the transcription start site, averaged over public experiments; at most 1,000 genes are listed

Genes ranked by mean peak score (1000):
SPRYD7, KDM3B, ARHGEF12, SMIM8, NUF2, CTNNB1, RBM45, MED23, SECISBP2L, MTF2, TRIP4, GTF3C3, LOC101928764, PLEKHM3, VTA1, NMBR, ZSCAN12, DDX1, INTS12, GSTCD, NUS1, OPA1, EXOSC6, MED4, GTF2H2C,
GTF2H2, MBIP, NDUFAF5, ESF1, ALKBH3, COMMD2, GTF2H2C_2, STK38L, AGK, TRMT61B, CCDC88A, NOL7, LDAH, DPY19L4, STX16, CYCS, RABGGTA, GOT2, MFF, ATR, DENND4A, NPAS4, PABPN1, ANKRD46, MARCHF7,
PTPN4, DCP1A, MTERF1, SDHAF3, AARS2, DDX18, NDUFA12, IPO11, RNF216, API5, RPS7, MRPS18C, HELQ, RTF2, ARL6IP1, THUMPD1, PEX3, ADAT2, MMUT, CENPQ, PSMB7, USP15, YTHDC1, COPS8, MTIF2,
CYB5B, CEP120, ETFDH, C4orf46, KDM3A, NME1-NME2, NME1, ZCCHC4, ATP9B, MRPS33, UBE3D, NOL11, PSMD6, SGO2, ZNG1B, SPAG16, SAR1B, FRA10AC1, CRBN, FDXACB1, CFAP68, RAP2A, MRPL44, CDC16, NDUFAB1,
FBXO34, WDR36, NR2C1, METTL9, GFM1, RPL5, RFC3, DYNLRB2, ATG5, TMA16, R3HCC1, PPP1R3C, SLC33A1, ABCC6, PKN2, WASHC5, NSMCE2, STAT1, ERCC6L2, SRRM3, FAM135A, HIBCH, LRRC59, FAM133B, EXT1,
RPS20, NAF1, FAM227B, DTWD1, FRG1, TRAF6, RAG1, PRPF38B, PPWD1, CENPK, RANBP2, CSTF1, AURKA, SCFD1, SACK1D, AGFG1, TESK1, ZNF721, PIGG, SEC62, CEP350, ALG10B, RPS3A, SNRPD1, USPL1,
HMGB1, IQSEC3, CENPW, CCNC, ALG10, ATP5MC3, TPRKB, IPO4, GTPBP10, SF3B5, SNRPB2, AP3S2, RUVBL1, EEFSEC, TACO1, FITM2, CDK5RAP1, SLC25A21, ZNF391, UBE4A, TBC1D19, SVIP, ABT1, WDR11, AAR2,
USP30, TRDMT1, RAB18, EIF3M, GORASP2, AQR, TMEM71, PHF20L1, CRB1, NSFL1C, STX18, SAAL1, RPL37, SLC25A4, UCHL5, RO60, KANSL3, ZC3H6, TIGD1, MRPS31, EIF4E2, NIP7, KIF15, KIAA1143, COG8,
CDIPT, PSMF1, MAPK14, SETDB2, CAB39L, TCERG1, CCDC59, PPIG, SRSF11, LRRC40, AKR1B1, CALM1, STXBP3, G2E3, CHMP4A, HEATR5A, SLC35A3, DCAF10, SSBP1, CCDC86, TRMT5, SLC38A6, UQCC6, MTFR2, CEP70,
MAGOHB, DYNLT2, HPS3, ERMARD, NUP153, ZNG1A, BUB1, TAMM41, KRR1, FAM149B1, ECD, CCNL1, SF3A3, IST1, PPIL4, NOC3L, AP3M2, POT1, HBS1L, SNX13, PPP1R21, PBLD, HNRNPH3, ZNG1E, ZNG1C,
KDM1A, WTAP, SOD2, NGDN, COPS7B, POLR1F, POLR2C, SPRING1, RNFT2, HINT3, DUSP11, ZNF425, ZNF398, CNEP1R1, MRPS17, DMAP1, SRP9, SEC22B, COX7A2, WDR70, PPA2, FAF1, DEPDC1, WASHC2C, RBM17,
PCOTH, MIPEP, NHLRC1, SLC44A1, FAM3C, TRMT6, MRPS30, MCM8, RNF19B, ZNF501, FASTKD1, ITGB3BP, EFCAB7, TRAK2, STRADB, PAFAH2, GINS1, KIF16B, SLC35B3, GHITM, DNAJC24, DCDC1, SCFD2, MCCC1, COG2,
RC3H2, LTV1, CCNA2, STK4, MMADHC, TSLIG3B, ERLIN2, COMMD8, ARL8B, SRFBP1, KPNA5, RPRD1A, PIP4P1, MRPL16, XTBD1, RAD54L2, NCOA3, KCTD18, DNTTIP2, TMEM222, CSPP1, RLF, MRPL40, HIRA, PPM1H,
DZIP3, CIP2A, CWC25, ACTR3, MTRES1, ALG1, SCAF11, POLR2M, ANAPC10, ABCE1, CSTPP1, KCTD9, CDCA2, TXNL1, NOTCH2NLC, SLC25A32, DCAF13, RAB5IF, FOXN2, ADPGK, RMDN2, ZBTB40, MRPL39, FOXJ3, C15orf40,
TASP1, HERPUD1, STAT3, MNAT1, ZNF268, COMMD1, CCT4, CDADC1, CEP295, TOP3B, NUDT15, H4C12, PRRC2C, CPPED1, BRF2, RNF141, NUP54, SPEF2, PINX1, KIZ, MOB4, ATP5MJ, RBM48, PEX1, NOAZFP,
TCF12, UTP3, SNRPB, PPP4R3B, COX16, OXA1L, WFDC3, DNTTIP1, RARS1, RPL26L1, KLLN, C6orf89, CGRRF1, CUL3, TCTN3, TTC5, MTHFSD, XKR7, ARL14EP, HUS1, DRG2, C10orf88, GOSR1, HASPIN, KAT7,
NUP58, TMEM230, MAP3K13, AHR, GAN, RINT1, RFESD, C17orf75, CYP4V2, TDRD7, CALM2, VIRMA, PRPF18, DDX46, CCNT2, TRMT44, TRAPPC8, ACOX3, GBE1, EXOSC9, ATXN1L, NKIRAS2, EIF2D, PDS5B, CASC3,
ZNF337, TVP23B, STAMBP, SMIM12, ZNF461, SLC24A1, POLR2J3, INTS14, GCLC, CDC73, BBS1, AP2B1, TBL3, CMTR1, PYURF, PIGY, IRF9, HERC3, TOX4, RAB2B, ATXN3, SNRPC, NOC4L, DDX51, LRRC37A3,
HEXA, NUP133, NRDC, MEST, TSFM, NDC80, METTL4, ERI1, ZNG1F, TATDN3, OXNAD1, NSL1, DPH3, TRAM1, TDP2, ACOT13, TTLL11, RAB3GAP2, NUP35, CENPE, BOD1L1, PLOD2, GTF2H3, EIF2B1, NOMO3,
GMCL1, TTC14, PNPT1, TMEM217, TBC1D22B, METTL8, MAP2K1, DTWD2, DCAF17, RPL9, PARL, LIAS, CCDC50, KLHL20, ACYP2, MTRF1L, RWDD1, ZNF830, CCT6B, HSF2, ZC3H15, MIA3, NSA2, GFM2, NLE1,
CNTRL, CD274, IARS1, CCDC34, ZNF23, MICU2, HEMK2, ARB2A, DIAPH1, SMIM15, BLOC1S5, BIRC6, STEAP1, ZNF26, RRM1, SHLD1, ERCC5, STMP1, LNPK, NRBF2, EMC2, TBC1D12, ORC5, MTMR9, AFTPH,
ORC2, EPRS1, MZT1, BORA, THNSL1, FAM76B, CEP57, MIPOL1, KBTBD6, SOS1, FER, TTC4, SCAND1, PLPPR1, SPTLC1, CDC50A, NRL, KATNA1, DCAF11, YWHAB, VCPKMT, CYP20A1, TMEM161B, CFAP20, USP42,
NCBP3, IDH3B, ERLEC1, BCKDHB, ASB3, SF3B6, FAM228B, TMEM170A, PRDX1, LYSMD3, GALK2, COPS2, ZNF484, NEURL2, CTSA, ATP5MC2, DPP8, CLCN3, SEC23A, DEMA1, WDHD1, SOCS4, EPM2A, SPTY2D1, HSD17B12,
ZNF256, WASL, TOMM6, FSIP2, BTG1, SOCS5, PPIP5K2, GIN1, C2orf69, DTD2, RBM42, SRSF10, XPO6, MRPL3, FANCL, NDUFC1, NAA15, UTP23, TTC32, WASHC2A, UGGT1, EIF5A2, ATIC, ZNF212, CCAR2,
TEX10, KPNB1, ORC4, MBD5, TTC21B, PKP4, MTPN, LUZP6, C18orf21, DNAH14, NDUFC2-KCTD14, NDUFC2, BRIP1, METTL2A, EXD2, NOMO1, CREBL2, NDUFAF4, KLHL32, SSR3, TEFM, OMA1, DAB1, BIRC2, SAXO1,
RRAGA, MYSM1, CHGB, CAMLG, ZNF286A, TOR1AIP1, CLTC, SLC35F5, SLCO4C1, FANCD2, LUC7L2, FMC1-LUC7L2, FMC1, ACAD9, ZSCAN30, DUS4L-BCAP29, DUS4L, COG5, C2CD5, DHDDS, CENPC, TAB1, CCT8, PPP1R12A, FBXW2,
ASF1A, ZC3H13, MRPL21, IGHMBP2, MMS22L, MCAT, PPP2CB, NDUFS3, KBTBD4, SPRYD4, SGO1, SLC25A13, BOLA3, SLC71A2, ATG16L1, TSN, UBE2C, EAPP, DYNC2H1, C1orf74, ALS2, RFC1, PNPLA8, TMTC4, SNX5,
PBK, MGME1, AOPEP, FBXW7, CASP8, ATXN2L, AGGF1, VPS4B, NOP9, NCAPG, BLTP1, DHRS1, GZF1, FGFBP3, DHX40, PARPBP, NUP37, EHBP1, AGL, USP32, CAB39, ARL4A, XKR9, LACTB2, NFU1,
COIL, STX8, CFAP52, SIRT1, HTR5A, EIF4A3, PRMT9, LZTFL1, MDC1, OSBPL8, EPG5, EIF3F, RPP14, MIA2, HTD2, BCLAF1, ZCCHC9, MITD1, MEIS1, KBTBD7, CFAP69, DBI, C2orf76, DHRS4, DBT,
ESCO1, SNAPC5, THADA, NOMO2, CCNB1, ARID2, SSNA1, PSMD14, ANAPC2, SMIM10L1, PRH1-TAS2R14, ASB6, ZBTB45, NAT10, FNIP1, GEMIN5, DEPDC1B, BMS1, ANKAR, SUPT3H, PCNA, CDS2, PTEN, MKS1, PABIR1,
APMAP, USP40, PSMB2, TMEM242, PMPCB, AP3B1, TIPRL, RPS6, ZNF165, TSPAN10, NPLOC4, ZMYM6, PGBD4, NAA20, GCA, EMC7, PLCB1, DDX19A, TIGD6, HMGXB3, DUS1L, METTL13, CAPRIN2, TMEM101, TSEN15,
PSMC1, NOTCH2NLA, CYB5R4, CPLX2, GOPC, COG6, RIMOC1, PSMD9, HPD, HECTD1, ADPRHL1, RPF2, ATG7, ARRDC4, RAD50, NOL10, MSANTD4, KLHL12, ADPRS, NDUFB6, PLK1, PCNP, SMG8, ZNF292, ATF2,
MARCHF8, RIF1, UTP25, CDC20, RPL10A, PIGBOS1, PIGB, MFAP3, FAM114A2, EIF3E, BARD1, ZNF184, GPSM2, SLC30A6, SCO1, ADPRM, OTUD3, BDP1, LEMD2, FBXO33, ALKBH2, CYLD, LMBRD1, C7orf25, CRADD,
SCLT1, C4orf33, RPA2, PIGH, MRPS14, STAM2, PKIG, NOTCH2NLB, MDP1, NUP107, CKAP2L, SNRPF, PYROXD1, CKAP5, ABHD12, TANK, NBEAL1, VPS37A, TAF1C, MTHFD2L, CNOT7, BIRC5, NMNAT1, MICU1, LZIC,
FBXO4, CDC5L, FZD5, WIPF2, COX18, CD2AP, ZRANB2, RTKN2, MBTPS2, RBSN, PCBD2, ARK2N, RAD21, RNF7, POLR1H, SMIM26, MED30, RALGAPA1, LAMTOR1, GCFC2, KIAA1586, LONP2, ABCC11, UBFD1, NUP155,
NDUFS4, EARS2, RBM12, CPNE1, ASNSD1, ASDURF, TAF3, ZGRF1, THOC1, LARP7, TAS1R1, PLPBP, NOL9, ARL17B, ARL17A, TRIAP1, DHX36, ICE2, POLR3E, CRLS1, TSSC4, PARP2, DENR, WDFY1, ATL2,
ZNF770, INTS5, COMMD9, WWP1, TMCO1, OTUD6B, ZFAND4, STEAP2, RANBP6, PUM3, IER3IP1, CCNH, TTLL4, NCOA2, MRE11, HIF1AN, ANKRD49, ZBED11, ZNF300, SRRT, RECQL, GOLT1B, XRN1, CHD8, METTL5,
JRKL, CCDC82, HEBP2, CAAP1, TMEM41A, NUFIP1, NEU1, HAAO, GPALPP1, UQCRFS1, NAPG, PCDH9, OSGEPL1, MCOLN1, ZNF207, TPR, ODR4, CAMK2D, MFSD8, ABHD18, NUP42, LIN54, LAMTOR5, SREK1IP1, CWC27,
PTCD2, MRPS27, CCDC174, UGP2, PSMD12, POMP, DSTYK, POLK, FAM8A1, CERT1, SERINC1, PKIB, CRYZL2P-SEC16B, SARAF, ZKSCAN2, LMTK2, ETFA, CHMP1B, PRMT5, ZNF570, ZNF569, XRRA1, SPCS2, NFX1, RNF103-CHMP3,
RMND5A, STK17A, ADSS2, TFRC, LAMP1, TRMT11, POFUT3, BNIP1, ASXL1, XRN2, RNASEH1, HOMEZ, VPS33A, THAP6, SNAP47, MRM3, JMJD4, GLOD4, SNRPE, CTNNBL1, ZNF221, RBM15B, MMAA, BRIX1, NFYC

Factor: POGZ (pogo transposable element derived with ZNF domain)
